Organism: Xenopus laevis
Source: Xenbase phenotype annotations

Genes whose perturbation gives this phenotype (2):
- lbx1.L (ladybird homeobox 1 L homeolog): morpholino injection PMID:16339190
- lbx1.S (ladybird homeobox 1 S homeolog): morpholino injection PMID:16339190

Phenotype: abnormally wholly dorsalized trunk somite
Abnormal(ly) wholly dorsalized of trunk somite (Temporary definition).
Identifier: XPO:0115467
